# Cervical C5/C6 vertebrae fusion

Organism: Homo sapiens
Source: Human Phenotype Ontology gene annotations

Fusion of the C5 and C6 cervical vertebrae.

Genes with this phenotype in their diseases (2):
- FGFR2 (fibroblast growth factor receptor 2): Apert syndrome (ORPHA:87, frequent); Apert syndrome (OMIM:101200)
- GDF3 (growth differentiation factor 3): Klippel-Feil syndrome 3, autosomal dominant (OMIM:613702)

Identifier: HP:0004635
Parent terms: is a Fused cervical vertebrae
